PMC7350255 F8
Homo sapiens, Enrichr library PFOCR Pathways 2023

Study: PMC7350255
Set type: genes read from a pathway figure of a published paper
Resource: https://pfocr.wikipathways.org/

Genes (13):
- CA1 (carbonic anhydrase 1)
- ATF6 (activating transcription factor 6)
- NR1I3 (nuclear receptor subfamily 1 group I member 3)
- ATF4 (activating transcription factor 4)
- USE1 (unconventional SNARE in the ER 1)
- PDGFB (platelet derived growth factor subunit B)
- CASP12 (caspase 12 (gene/pseudogene))
- GLMP (glycosylated lysosomal membrane protein)
- SI (sucrase-isomaltase)
- EXO1 (exonuclease 1)
- SELL (selectin L)
- UBC (ubiquitin C)
- SVIP (small VCP interacting protein)
